scoliosis
Rattus norvegicus, Alliance of Genome Resources disease annotations

A bone structure disease characterized by an appreciable lateral deviation in the normally straight vertical line of the spine.

Identifier: DOID:0060249
Synonyms: scolioses
Parent terms: is a bone structure disease; is a Spinal Curvatures
Child terms with annotated genes: idiopathic scoliosis (17); craniosynostosis-scoliosis syndrome (1); congenital myopathy 19 (1); spondylocarpotarsal synostosis syndrome (3); rigid spine muscular dystrophy 1 (1); parastremmatic dwarfism (1); Kyphoscoliosis (1)
Evidence codes: IEA electronic annotation; IEP expression pattern

Associated genes (20):
- Tbx6 (T-box transcription factor 6): implicated via orthology, IEA based on tbx6 (Dre)
- Inppl1 (inositol polyphosphate phosphatase-like 1): implicated via orthology, IEA based on inppl1a (Dre)
- Fbn2 (fibrillin 2): implicated via orthology, IEA based on FBN2 (Hsa)
- Elp1 (elongator acetyltransferase complex subunit 1): implicated via orthology, IEA based on ELP1 (Hsa)
- Hoxd10 (homeo box D10): marker, IEP PMID:18327665
- Fbn1 (fibrillin 1): implicated via orthology, IEA based on FBN1 (Hsa)
- Yap1 (Yes1 associated transcriptional regulator): implicated via orthology, IEA based on yap1 (Dre)
- Adamts9 (ADAM metallopeptidase with thrombospondin type 1 motif, 9): implicated via orthology, IEA based on adamts9 (Dre)
- Hoxd11 (homeobox D11): marker, IEP PMID:18327665
- Wwtr1 (WW domain containing transcription regulator 1): implicated via orthology, IEA based on wwtr1 (Dre)
- Hoxa11 (homeobox A11): marker, IEP PMID:18327665
- Tph1 (tryptophan hydroxylase 1): implicated via orthology, IEA based on TPH1 (Hsa)
- Mmp1 (matrix metallopeptidase 1): marker, IEP PMID:21554726
- Slc10a7 (solute carrier family 10, member 7): implicated via orthology, IEA based on SLC10A7 (Hsa)
- Col1a2 (collagen type I alpha 2 chain): implicated via orthology, IEA based on col1a2 (Dre)
- Rin2 (Ras and Rab interactor 2): implicated via orthology, IEA based on RIN2 (Hsa)
- Ptk7 (protein tyrosine kinase 7): implicated via orthology, IEA based on ptk7a (Dre)
- Sspo (SCO-spondin): implicated via orthology, IEA based on sspo (Dre)
- Fgfr3 (fibroblast growth factor receptor 3): implicated via orthology, IEA based on Fgfr3 (Mmu)
- Hoxc10 (homeo box C10): marker, IEP PMID:18327665

Further genes annotated to more specific terms (23):
- Adgrg6 (adhesion G protein-coupled receptor G6)
- Dhrs3 (dehydrogenase/reductase 3)
- Dnaaf1 (dynein, axonemal, assembly factor 1)
- Dpy19l1 (dpy-19 like C-mannosyltransferase 1)
- Dpy19l2 (dpy-19 like 2)
- Fkbp14 (FKBP prolyl isomerase 14)
- Flnb (filamin B)
- Katnb1 (katanin regulatory subunit B1)
- Kif6 (kinesin family member 6)
- Kif7 (kinesin family member 7)
- Mbtps1 (membrane-bound transcription factor peptidase, site 1)
- Myh6 (myosin heavy chain 6)
- Myh7 (myosin heavy chain 7)
- Pax7 (paired box 7)
- Ppp2r3b (protein phosphatase 2, regulatory subunit B'', beta)
- Prmt5 (protein arginine methyltransferase 5)
- Ptpn11 (protein tyrosine phosphatase, non-receptor type 11)
- Runx3 (RUNX family transcription factor 3)
- Selenon (selenoprotein N)
- Slc39a8 (solute carrier family 39 member 8)
- Slc6a9 (solute carrier family 6 member 9)
- Trpv4 (transient receptor potential cation channel, subfamily V, member 4)
- Zmynd10 (zinc finger, MYND-type containing 10)
